# TG(18:3(9Z,12Z,15Z)/18:3(9Z,12Z,15Z)/20:5(5Z,8Z,11Z,14Z,17Z))

Organism: Homo sapiens
Source: Harmonizome dataset HMDB Metabolites of Enzymes
Set type: metabolite
Association: protein-metabolite associations by manual literature curation
Measurement: association by literature curation

Genes (34):
LIPF, APOE, MOGAT1, PNPLA4, MGLL, PNLIPRP1, LPL, APOB, SLC27A1, CD36, APOA4, P4HB, CEL, MOGAT2, PNLIP, APOA5, PLB1, MTTP, CPT2, PNLIPRP2, CES1, LIPE, APOC3, LIPA, MOGAT3,
CPT1A, DGAT1, CPT1B, LIPC, PNPLA3, DGAT2, CETP, LIPG, APOA1

Link: http://www.hmdb.ca/metabolites/HMDB55312
